Disease: vertebral hypersegmentation and orofacial anomalies
Species: Danio rerio
Database: Alliance of Genome Resources disease annotations
Description: A syndrome characterized by supernumerary cervical, thoracic, and/or lumbar vertebrae, in association with supernumerary ribs that has material basis in heterozygous mutation in the GDF11 gene on chromosome 12q13.
Identifier: DOID:0070418
Synonyms: GDF11-RELATED CONDITION; VHO
Parent terms: is a autosomal dominant disease; is a spinal disease; is a syndrome
Evidence codes: IEA electronic annotation

Associated genes (3):
- gdf11 (growth differentiation factor 11): implicated via orthology, IEA based on GDF11 (Hsa), myo (Dme)
- mstnb (myostatin b): implicated via orthology, IEA based on myo (Dme)
- mstna (myostatin a): implicated via orthology, IEA based on myo (Dme)
